Set: Resident Memory CD8 T cell - Respiratory System
Species: Homo sapiens
Database: Enrichr library HuBMAP ASCTplusB augmented 2022
Set type: marker genes of a cell type
Resource: https://hubmapconsortium.github.io/ccf-asct-reporter/

Genes (103):
FUNDC2 C11orf58 UFD1 C9orf78 SUCLG1 NDUFB2 GZMA FAM204A ANAPC16 GZMH EAPP SPCS1 TSG101 PRF1 COXFA4 MRPL57 VPS29 SARAF ZNHIT3 SMIM19 GHITM ARPC3 ATP5PO JTB CD2
PSMG2 RNF7 SRSF7 PSMA7 ITGA1 CHURC1 RTF2 SAP18 PRR13 TMEM14B GZMB PSME1 EMC3 DERL2 LAMTOR5 PSMD6 COX4I1 ITGAE NDUFA9 RPA2 CHMP4A ARPC2 GSTK1 ZSWIM7 COMMD7
CD3E LEPROTL1 CDC42SE2 MAT2B GZMK PPCS ACP1 GSTO1 REEP5 ASB8 ITGB1BP1 ISCA1 NDUFB6 CMC1 DHRS7 CD247 SKP1 TMEM50A TMBIM6 CCNDBP1 RWDD1 PSMA6 ZAP70 CD8B FBXO7
SMIM12 CD3D GTF3A YWHAB GOLGA7 C14orf119 SELENOT TAF7 PSMD9 NKG7 TMBIM4 ATP6AP2 CD8A ARPC5 SPCS2 SELENOF POP4 EMC4 C1orf174 ISCU GTF2A2 AMZ2 SMIM7 VCF1 BLOC1S2
PSMA1 PSMA2 VMA12
